Organism: Homo sapiens
Source: miEAA, NPInter mature

microRNAs (58):
- hsa-miR-548a-5p
- hsa-miR-30b-3p
- hsa-miR-148a-3p
- hsa-miR-196a-3p
- hsa-miR-152-3p
- hsa-miR-548n
- hsa-miR-199b-3p
- hsa-miR-92a-1-5p
- hsa-miR-30d-3p
- hsa-miR-367-3p
- hsa-miR-1303
- hsa-miR-101-3p
- hsa-miR-618
- hsa-miR-1266-5p
- hsa-miR-4291
- hsa-miR-300
- hsa-miR-15b-3p
- hsa-miR-216b-5p
- hsa-miR-4328
- hsa-miR-103b
- hsa-miR-513b-5p
- hsa-miR-582-3p
- hsa-miR-381-3p
- hsa-miR-199a-3p
- hsa-miR-767-3p
- hsa-miR-148b-3p
- hsa-miR-548d-3p
- hsa-miR-578
- hsa-miR-3180-3p
- hsa-miR-186-3p
- hsa-miR-512-3p
- hsa-miR-30a-3p
- hsa-miR-3153
- hsa-miR-3129-5p
- hsa-miR-548b-3p
- hsa-miR-363-3p
- hsa-miR-32-3p
- hsa-miR-125b-2-3p
- hsa-miR-298
- hsa-miR-142-3p
- hsa-miR-573
- hsa-miR-1323
- hsa-miR-10a-3p
- hsa-miR-30e-3p
- hsa-miR-10b-3p
- hsa-miR-510-5p
- hsa-miR-466
- hsa-miR-25-3p
- hsa-miR-7-2-3p
- hsa-miR-548i
- hsa-miR-223-3p
- hsa-miR-30c-1-3p
- hsa-miR-3142
- hsa-miR-559
- hsa-miR-548c-3p
- hsa-miR-3133
- hsa-miR-548o-3p
- hsa-miR-590-3p

microRNA set: LRRC8B
